Organism: Sus scrofa
Source: Gene Ontology annotations
Aspect: biological process
Evidence codes: IBA biological aspect of ancestor; IEA electronic annotation; ISS sequence or structural similarity

Genes annotated directly (4):
- A0A5G2QYQ8: involved in, IBA
- INHBA (inhibin subunit beta A): involved in, ISS; IEA
- SOX9 (SRY-box transcription factor 9): involved in, ISS
- TGFB2 (transforming growth factor beta 2): involved in, ISS

Genes annotated directly: involved in, IEA (5):
ALX4 APCDD1 DLX3 FZD3 WNT10A

Further genes annotated to more specific terms (9):
KDSR, KRT17, KRT71, KRT25, CDH3, DSC1, KRT28, RHBDF2, KRT27

GO term: hair follicle development
The process whose specific outcome is the progression of the hair follicle over time, from its formation to the mature structure. A hair follicle is a tube-like opening in the epidermis where the hair shaft develops and into which the sebaceous glands open.
Identifier: GO:0001942
Parent terms: is a hair cycle process; is a animal gross anatomical part developmental process; part of skin epidermis development
Child terms with annotated genes: hair follicle morphogenesis (11); hair follicle maturation (1)
